Organism: Mus musculus
Source: Mouse Genome Informatics, Mammalian Phenotype annotations of single-gene genotypes

Genes whose perturbation gives this phenotype (7):
- Acer2 (alkaline ceramidase 2): Acer2<em1Mvw>/Acer2<em1Mvw> PMID:29401619
- Acer3 (alkaline ceramidase 3): Acer3<tm1Cmao>/Acer3<tm1Cmao> PMID:26474409
- Aspa (aspartoacylase): Aspa<nur7>/Aspa<nur7> PMID:26511242
- Mmut (methylmalonyl-Coenzyme A mutase): Mmut<tm1Pai>/Mmut<tm1.1Mrb> PMID:27519416
- Ndufa1 (NADH:ubiquinone oxidoreductase subunit A1): Ndufa1<tm1.1Nay>/Y PMID:28506826
- Npc1 (NPC intracellular cholesterol transporter 1): Npc1<tm1.1Dso>/Npc1<tm1.1Dso> PMID:26019327
- Sgms1 (sphingomyelin synthase 1): Sgms1<Gt(E201D11)Wrst>/Sgms1<Gt(E201D11)Wrst> PMID:27788151

Further genes annotated to more specific terms (34):
Abhd5, Acer1, Asah1, Bbs2, Cerk, Cers4, Cers6, Ces2a, Creld2, Cyp4f39, Degs1, Degs2, Elovl1, fm, Galc, Gk5, Hprt1, Mfsd2b, Mirc13, Nipal4, Ormdl3, Pklr, Plin5, Pnpla1, Samd8,
Sgms2, Sgpp1, Sgpp2, Slc25a48, Slc9a6, Smpd1, Spns2, St3gal5, Zfp750

Phenotype: abnormal sphingolipid level
anomaly in the amount of any of a class of lipids containing the long-chain amine diol sphingosine or a closely related base (a sphingoid)
Identifier: MP:0012230
Parent terms: is a abnormal lipid level
Child terms with annotated genes: abnormal sphingomyelin level (15); abnormal ceramide level (33); abnormal sphingosine level (7); abnormal glycosphingolipid level (3)
